# congenital myasthenic syndrome 4A

Organism: Mus musculus
Source: Alliance of Genome Resources disease annotations
Evidence codes: IEA electronic annotation; TAS traceable author statement

A congenital myasthenic syndrome characterized by postsynaptic neuromuscular junction defects, early-onset progressive muscle weakness, and prolonged opening and activity of the acetylcholine receptor channel that has material basis in heterozygous or rarely biallelic mutation in the CHRNE gene on chromosome 17p13.

Associated genes (1):
- Chrne (cholinergic receptor, nicotinic, epsilon polypeptide): implicated, TAS (Tg(Ckm-Chrne*L269F)5Cgz) PMID:9151734 | implicated via orthology, IEA based on CHRNE (Hsa)

Identifier: DOID:0110678
Synonyms: CMS1A1; CMS4A; CMS Ia1; congenital myasthenic syndrome 4A, slow-channel; Congenital Myasthenic Syndrome Type Ia1; congenital myasthenic syndrometype Ia1
Parent terms: is a autosomal dominant disease; is a autosomal recessive disease; is a congenital myasthenic syndrome 4
